# Hyperparathyroidism, Primary

Organism: Homo sapiens
Source: Enrichr library DisGeNET
Set type: genes associated with a disease
Resource: https://www.disgenet.org

Genes (52):
- PPY (pancreatic polypeptide)
- WNT10B (Wnt family member 10B)
- CD59 (CD59 molecule (CD59 blood group))
- SCT (secretin)
- RGS5 (regulator of G protein signaling 5)
- AIP (AHR interacting HSP90 co-chaperone)
- IGF1 (insulin like growth factor 1)
- ALB (albumin)
- CSE1L (chromosome segregation 1 like)
- FZD5 (frizzled class receptor 5)
- KL (klotho)
- MEN1 (menin 1)
- APRT (adenine phosphoribosyltransferase)
- GAST (gastrin)
- GNA11 (G protein subunit alpha 11)
- TNFRSF11B (TNF receptor superfamily member 11b)
- RET (ret proto-oncogene)
- ESR1 (estrogen receptor 1)
- HPT (hypoparathyroidism)
- PTHLH (parathyroid hormone like hormone)
- SPINK1 (serine peptidase inhibitor Kazal type 1)
- KCNQ1 (potassium voltage-gated channel subfamily Q member 1)
- SLC26A6 (solute carrier family 26 member 6)
- CASR (calcium sensing receptor)
- CTNND1 (catenin delta 1)
- CFTR (CF transmembrane conductance regulator)
- TAT (tyrosine aminotransferase)
- GCM2 (GCM transcription factor 2)
- IL11 (interleukin 11)
- CTNNB1 (catenin beta 1)
- CDKN1B (cyclin dependent kinase inhibitor 1B)
- SDHAF2 (succinate dehydrogenase complex assembly factor 2)
- IGFBP3 (insulin like growth factor binding protein 3)
- IL6 (interleukin 6)
- PTH (parathyroid hormone)
- PRLR (prolactin receptor)
- LRP5 (LDL receptor related protein 5)
- ZNF410 (zinc finger protein 410)
- CD38 (CD38 molecule)
- FGF23 (fibroblast growth factor 23)
- CRISPLD2 (cysteine rich secretory protein LCCL domain containing 2)
- CHGA (chromogranin A)
- LRP2 (LDL receptor related protein 2)
- CALCA (calcitonin related polypeptide alpha)
- CDC73 (cell division cycle 73)
- VDR (vitamin D receptor)
- CCND1 (cyclin D1)
- AP2S1 (adaptor related protein complex 2 subunit sigma 1)
- ADM (adrenomedullin)
- RAD51 (RAD51 recombinase)
- FZD1 (frizzled class receptor 1)
- BCAR1 (BCAR1 scaffold protein, Cas family member)
